GO term: sulfurtransferase activity
Species: Sus scrofa
Database: Gene Ontology annotations
Description: Catalysis of the transfer of sulfur atoms from one compound (donor) to another (acceptor).
Identifier: GO:0016783
Synonyms: sulphurtransferase activity
Parent terms: is a transferase activity, transferring sulphur-containing groups
Child terms with annotated genes: thiosulfate-cyanide sulfurtransferase activity (4); molybdenum cofactor sulfurtransferase activity (1); 3-mercaptopyruvate sulfurtransferase activity (1); lipoate synthase activity (1); molybdopterin synthase activity (1); cysteine desulfurase activity (1); thiosulfate-thiol sulfurtransferase activity (1); molybdopterin-synthase sulfurtransferase activity (1); tRNA-5-taurinomethyluridine 2-sulfurtransferase activity (1)
Aspect: molecular function
Evidence codes: IBA biological aspect of ancestor; IEA electronic annotation; ISS sequence or structural similarity

Genes annotated directly (2):
- MOCS3 (molybdenum cofactor synthesis 3): enables, IEA; ISS
- CTU2 (cytosolic thiouridylase subunit 2): enables, IBA

Genes annotated directly: enables, IEA (4):
- TST (thiosulfate sulfurtransferase)
- LIAS (lipoic acid synthetase)
- TRMU (tRNA mitochondrial 2-thiouridylase)
- MPST (mercaptopyruvate sulfurtransferase)

Further genes annotated to more specific terms (5):
MOCOS MOCS2 NFS1 TSTD1 TSTD3
